# npy2r

Organism: Homo sapiens
Source: Harmonizome dataset GeneRIF Biological Term Annotations
Set type: biological term
Association: gene-biological term associations from literature-supported statements describing functions of genes
Measurement: association by literature curation

neuropeptide Y receptor Y2.  (NCBI Entrez Gene Database, 4887)

Genes (8):
NPY2R, FTO, MC4R, NPFFR2, LEP, PYY, NPY5R, NPY
